# CNOT4 (CCR4-NOT transcription complex subunit 4)

Organism: Homo sapiens
Source: RegNetwork

Targets (6):
CNOT1, CNOT8, UBE2B, UBE2D2, UBE2E1, UBE2E3
